Organism: Mus musculus
Source: Mouse Genome Informatics, Mammalian Phenotype annotations of single-gene genotypes

Genes whose perturbation gives this phenotype (1):
- Myd88 (myeloid differentiation primary response gene 88): Myd88<tm1Aki>/Myd88<tm1Aki> PMID:17357057

Further genes annotated to more specific terms (40):
Abcb1a, Actb, Actg1, Adgrv1, Atp2b2, Barhl1, Cdh23, Chd7, Chrna9, Col1a1, Cs, Dmd, Fbxo2, Fign, Fscn2, Gjc3, Gpx1, Grid1, Kcnma1, Lrp2, mpc202H, mpc203H, Myh9, Myo7a, Ndp,
Nfkb1, Ngfr, Oprl1, Parp1, Polg, Ptprq, sbse, Slc1a3, Slc44a2, Smpx, Sod1, Timcc, Tnfrsf11b, Trpv4, Usp53

Phenotype: abnormal susceptibility to hearing loss
anomaly in the sensitivity to loss of hearing related to age or environmental factors
Identifier: MP:0006334
Synonyms: abnormal resistance to hearing loss
Parent terms: is a abnormal hearing physiology
Child terms with annotated genes: increased susceptibility to noise-induced hearing loss (14); increased susceptibility to ototoxicity-induced hearing loss (2); increased susceptibility to age-related hearing loss (26); decreased susceptibility to noise-induced hearing loss (4)
